Organism: Homo sapiens
Source: Enrichr library Jensen TISSUES
Set type: genes or proteins expressed in a tissue or cell type
Resource: http://tissues.jensenlab.org/

Genes (15):
- ARL8B (ARF like GTPase 8B)
- EPC1 (enhancer of polycomb 1)
- LAMTOR1 (late endosomal/lysosomal adaptor, MAPK and MTOR activator 1)
- LAMTOR2 (late endosomal/lysosomal adaptor, MAPK and MTOR activator 2)
- LAMTOR3 (late endosomal/lysosomal adaptor, MAPK and MTOR activator 3)
- LAMTOR4 (late endosomal/lysosomal adaptor, MAPK and MTOR activator 4)
- MTX1 (metaxin 1)
- NKIRAS2 (NFKB inhibitor interacting Ras like 2)
- OR4Q3 (olfactory receptor family 4 subfamily Q member 3)
- PLP2 (proteolipid protein 2)
- PMP2 (peripheral myelin protein 2)
- PRM1 (protamine 1)
- RRAGC (Ras related GTP binding C)
- SNX8 (sorting nexin 8)
- WDR83 (WD repeat domain 83)

Gene list: mp1
